# PLXND1

Organism: Homo sapiens
Source: Harmonizome dataset Pathway Commons Protein-Protein Interactions
Set type: interacting protein
Association: protein-protein associations from low-throughput or high-throughput protein-protein interaction data
Measurement: association by data aggregation

plexin D1.  (NCBI Entrez Gene Database, 23129)

Genes (7):
- SEMA3E (semaphorin 3E)
- UBC (ubiquitin C)
- PIP5K1B (phosphatidylinositol-4-phosphate 5-kinase type 1 beta)
- NR4A1 (nuclear receptor subfamily 4 group A member 1)
- MACF1 (microtubule actin crosslinking factor 1)
- SEMA4A (semaphorin 4A)
- RRAS (RAS related)

Link: http://www.ncbi.nlm.nih.gov/gene/23129
